Organism: Canis lupus familiaris
Source: Gene Ontology annotations
Aspect: biological process
Evidence codes: IBA biological aspect of ancestor; IEA electronic annotation; ISS sequence or structural similarity

Genes annotated directly (2):
- INVS (inversin): involved in, IBA
- TFAP2B (transcription factor AP-2 beta): involved in, ISS

Genes annotated directly: involved in, IEA (31):
PYGO2 BAG6 ITGA8 GATA3 TGFB2 ARL3 AGT PKD2 CENPF BMP4 ACE REN STRA6 HELLS PROX1 WT1 LRP2 SLIT2 PCSK5 SULF2 GREB1L TRAF3IP2 SALL1 LRP4 SULF1
ZNG1 ARL13B IFT54 IFT27 PYGO1 CEP290

Genes annotated directly: involved in, IBA; IEA (4):
- AGTR1 (angiotensin II receptor type 1)
- IFT88 (intraflagellar transport 88)
- NPHP3 (nephrocystin 3)
- SIX2 (SIX homeobox 2)

Further genes annotated to more specific terms (72):
- ACTA2 (actin alpha 2, smooth muscle)
- AQP1 (aquaporin 1)
- AQP2 (aquaporin 2)
- BASP1 (brain abundant membrane attached signal protein 1)
- BMP7 (bone morphogenetic protein 7)
- CALB1 (calbindin 1)
- CCBE1 (collagen and calcium binding EGF domains 1)
- CD34 (CD34 molecule)
- CER1 (cerberus 1, DAN family BMP antagonist)
- COL4A3 (collagen type IV alpha 3 chain)
- COL4A4 (collagen type IV alpha 4 chain)
- CRLF1 (cytokine receptor like factor 1)
- DACT2 (dishevelled binding antagonist of beta catenin 2)
- EDN1 (endothelin 1)
- EDNRA (endothelin receptor type A)
- ENPEP (glutamyl aminopeptidase)
- FGF1 (fibroblast growth factor 1)
- FGF10 (fibroblast growth factor 10)
- FOXJ1 (forkhead box J1)
- GDF6 (growth differentiation factor 6)
- GDNF (glial cell derived neurotrophic factor)
- GPC3 (glypican 3)
- GREM1 (gremlin 1, DAN family BMP antagonist)
- HES5 (hes family bHLH transcription factor 5)
- HEYL (hes related family bHLH transcription factor with YRPW motif like)
- HS3ST3A1 (heparan sulfate-glucosamine 3-sulfotransferase 3A1)
- ID3 (inhibitor of DNA binding 3)
- IRX3 (iroquois homeobox 3)
- ITGA3 (integrin subunit alpha 3)
- JAG1 (jagged canonical Notch ligand 1)
- KANK2 (KN motif and ankyrin repeat domains 2)
- KIF26B (kinesin family member 26B)
- KLF15 (KLF transcription factor 15)
- LGR4 (leucine rich repeat containing G protein-coupled receptor 4)
- LHX1 (LIM homeobox 1)
- LOC489516 (heparan sulfate glucosamine 3-O-sulfotransferase 3B1)
- LRRK2 (leucine rich repeat kinase 2)
- MYO1E (myosin IE)
- NKX3-1 (NK3 homeobox 1)
- NOG (noggin)
- NOTCH1 (notch receptor 1)
- NOTCH2 (notch receptor 2)
- NPHS1 (NPHS1 adhesion molecule, nephrin)
- NUP107 (nucleoporin 107)
- NUP133 (nucleoporin 133)
- NUP85 (nucleoporin 85)
- OSR1 (odd-skipped related transcription factor 1)
- OSR2 (odd-skipped related transciption factor 2)
- PAX8 (paired box 8)
- PDGFB (platelet derived growth factor subunit B)
- PDGFRA (platelet derived growth factor receptor alpha)
- PDGFRB (platelet derived growth factor receptor beta)
- PECAM1 (platelet and endothelial cell adhesion molecule 1)
- PODXL (podocalyxin like)
- POU3F3 (POU class 3 homeobox 3)
- PTPRO (protein tyrosine phosphatase receptor type O)
- SEC61A1 (SEC61 translocon subunit alpha 1)
- SFRP1 (secreted frizzled related protein 1)
- SIX4 (SIX homeobox 4)
- SMAD4 (SMAD family member 4)
- SMAD5 (SMAD family member 5)
- SMAD6 (SMAD family member 6)
- SMAD7 (SMAD family member 7)
- SMO (smoothened, frizzled class receptor)
- SOX17 (SRY-box transcription factor 17)
- SOX4 (SRY-box transcription factor 4)
- SOX9 (SRY-box transcription factor 9)
- TCF21 (transcription factor 21)
- TGFB1 (transforming growth factor beta 1)
- WNK4 (WNK lysine deficient protein kinase 4)
- WNT11 (Wnt family member 11)
- ZBTB16 (zinc finger and BTB domain containing 16)

GO term: kidney development
The process whose specific outcome is the progression of the kidney over time, from its formation to the mature structure. The kidney is an organ that filters the blood and/or excretes the end products of body metabolism in the form of urine.
Identifier: GO:0001822
Parent terms: is a animal organ development; part of renal system development
Child terms with annotated genes: metanephros development (34); mesonephros development (29); pronephros development (5); kidney morphogenesis (28); cell differentiation involved in kidney development (23); kidney vasculature development (15); nephron development (60); collecting duct development (6); juxtaglomerular apparatus development (1); renal cortex development (1); kidney epithelium development (52); kidney mesenchyme development (7); cell proliferation involved in kidney development (4); kidney smooth muscle tissue development (2)
